Compound: Diflorasone diacetate
Species: Homo sapiens
Database: DSigDB
Evidence: approved drug, ChEMBL activity

Targets (1):
- NFE2L2 (NFE2 like bZIP transcription factor 2): Potency 9.2 nM
